Organism: Homo sapiens
Source: ChEA3 tissue library, circulatory
Content: genes co-expressed with the factor in samples of this tissue

Co-expressed genes (300):
HOXA10, HOXA9, HOXB7, SNCA, HOXA11, FAM174B, FRAT2, IGF2BP1, HHEX, CCNJL, HOXA5, FLI1, HOXA6, FGD5, ERG, PRCP, PRXL2A, HOXD4, SHROOM2, F11R, CCNJ, LATS2, ZCCHC3, PURG, TAL1,
HOXA7, CLEC14A, EXOC6, MTA1, GMPR, WSCD1, MEX3A, ECSCR, ZSCAN16, ALDH1A2, HOXD3, TAMALIN, ANP32A, SHE, ZNF608, MANSC1, GIPC2, RAB15, NXN, CCDC88C, CMIP, SH2B3, MYRIP, C17orf58, KIF26A,
ZNF521, CALCRL, PRICKLE1, INKA1, TRIM5, RAB3D, FAM78A, MAML3, KLHL4, FAM43A, RFLNB, NINL, RGS12, CAVIN2, MTUS1, BEND7, PRPSAP1, PARVB, WWC3, ZNF496, TLE2, TIPE1, PROCR, PBX2, CD109,
PECAM1, EPHB2, BRD3, PPM1F, FRMD4B, EPHB4, TIE1, CDH5, HOXA2, BLMH, TRAF7, ARAP3, GIMAP1, SMARCC2, PRKCH, MTMR12, KLHL13, HIP1R, SKAP2, FRAT1, MAP3K11, GBGT1, LYL1, UBE2R2, CTBP2,
LPCAT2, STX3, HOXA4, INPP5D, HAUS4, DMTN, CYYR1, RGL2, MARCKSL1, RALB, BCL6B, NOS3, NUDT14, ADGRG6, SLC45A3, ABI3, TSPAN18, SOX4, PDCL, HIP1, ESAM, JAG2, SPTLC2, MYEF2, ADCY4,
AC009336.19, NHSL2, WWTR1, CCM2L, PALMD, TSPAN14, CBX2, SLAIN1, CSNK2A2, EMCN, NNAT, NRG3, MMRN2, DAB2IP, RBMX, MDFI, LRRC8A, EHD4, NYNRIN, SIPA1, BEX4, WRNIP1, DNAJB4, C1orf115, BCR,
CLEC1A, BFSP1, PPP1R3B, ARHGEF15, RDX, PRRG2, PRKAR1B, TMC7, RBM15B, SLC29A1, JCAD, TCF3, ST6GALNAC3, ZMYND8, DIPK1B, NRARP, ARVCF, MAP3K3, DEAF1, CEP68, CPT1A, GASK1B, SEMA6C, PLCG1, CD93,
MAP4K2, RAPGEF1, C1orf226, ZDHHC14, NR2F2, RASIP1, FAM124B, SHROOM4, LTA4H, TGIF2, BMP6, TP53INP1, NOA1, MDK, SCARF1, COL18A1, SPNS2, CASP10, TLE3, IRF6, VGLL4, MYCT1, TMCC3, FNBP1L, CLDN3,
MYO5C, LDB2, PIK3C2B, LYPD6, RBMXP2, SHC2, LRRC8C, MMRN1, NONO, SOX7, NAP1L1, TCN2, GS1-309P15.4, ACVRL1, THEM6, GRAP, DDB2, ZBTB39, ELK3, BMX, KANK3, GID8, USP51, PLAAT3, ARRB1,
C11orf71, CPPED1, GNAI2, MFNG, HOXB4, EIF3CL, FAM107B, ZNF618, C1QTNF5, NARF, CRACDL, TAOK2, ALDH1A1, TAF11, STAU1, EFNB2, CRIP2, PRR29, TNFRSF11A, GIT1, GATA2, VWF, GIPC3, PPM1D, IPO11,
RPS8, CCNY, ZFYVE19, RTL10, HHIP, GIMAP2, USHBP1, NPR1, CAV1, LMO2, DACH1, MRAP2, ZNF711, TSPAN15, GRAMD1C, FIGNL2, ZNF74, RP11-512M8.5, SOX18, THSD1, MAPRE2, YPEL1, FAM171A1, TRIM47, CASP6,
LBR, RHOJ, USP44, MTA3, BCAR1, RPIA, CARD10, RCC2, EFEMP1, BMF, ISL1, PNMA1, GFOD2, TMSB4Y, GALNT1, SLC5A10, OSBP2, TEK, ICAM2, DCAF12L1, DNMT3B, UBN1, SNCAIP, SMARCC1, RBM17

Transcription factor: HOXD8 (homeobox D8)
